Organism: Homo sapiens
Source: Enrichr library Rummagene transcription factors
Set type: gene sets mined from supplementary tables of open-access papers
Resource: https://rummagene.com/

Genes (26):
- PDE5A (phosphodiesterase 5A)
- F9 (coagulation factor IX)
- COL4A1 (collagen type IV alpha 1 chain)
- PROC (protein C, inactivator of coagulation factors Va and VIIIa)
- F13B (coagulation factor XIII B chain)
- NR3C1 (nuclear receptor subfamily 3 group C member 1)
- LGALS1 (galectin 1)
- P3H2 (prolyl 3-hydroxylase 2)
- CD36 (CD36 molecule (CD36 blood group))
- PLG (plasminogen)
- FGB (fibrinogen beta chain)
- ALB (albumin)
- AGT (angiotensinogen)
- FGA (fibrinogen alpha chain)
- EDNRB (endothelin receptor type B)
- RHOA (ras homolog family member A)
- F2 (coagulation factor II, thrombin)
- APOH (apolipoprotein H)
- VTN (vitronectin)
- MYH9 (myosin heavy chain 9)
- PLA2G4A (phospholipase A2 group IVA)
- LPL (lipoprotein lipase)
- FGG (fibrinogen gamma chain)
- PROZ (protein Z, vitamin K dependent plasma glycoprotein)
- SERPINC1 (serpin family C member 1)
- ADAMTS13 (ADAM metallopeptidase with thrombospondin type 1 motif 13)

Gene set: PMC5836443-12864 2018 4568 MOESM4 ESM.xlsx-Blood Clotting 24 AR-DE genes-Symbol AR
Study: PMC5836443
